catabolic process
Homo sapiens, Harmonizome dataset GO Biological Process Annotations 2015

The chemical reactions and pathways resulting in the breakdown of substances, including the breakdown of carbon compounds with the liberation of energy for use by the cell or organism. (Gene Ontology, GO_0009056)

Link: http://amigo.geneontology.org/amigo/term/GO:0009056
Set type: biological process

Genes (1595):
AADAT, AASS, ABAT, ABCD1, ABCD2, ABCD3, ABCE1, ABHD10, ABHD12, ABHD4, ABHD5, ABHD6, ABL1, ACAA1, ACAD11, ACAD8, ACADL, ACADM, ACADS, ACADSB, ACADVL, ACAT1, ACBD5, ACE, ACE2,
ACER1, ACHE, ACMSD, ACOD1, ACOT4, ACOT7, ACOT8, ACOX1, ACOX2, ACOX3, ACOXL, ACSF3, ACSL1, ADA, ADA2, ADAM10, ADAM15, ADAM17, ADAM9, ADAMTS12, ADAMTS13, ADAMTS14, ADAMTS2, ADAMTS3, ADAMTS9,
ADH4, ADH5, ADH7, ADIPOQ, ADORA1, ADPGK, ADRB1, AFMID, AGAP3, AGL, AGO1, AGO3, AGO4, AGRN, AGXT, AGXT2, AHCY, AICDA, AIFM1, AKR1A1, AKR1B10, AKR1C3, AKR1D1, AKT1, ALDH1B1,
ALDH1L1, ALDH1L2, ALDH2, ALDH3B1, ALDH3B2, ALDH4A1, ALDH5A1, ALDH6A1, ALDH7A1, ALDOA, ALDOB, ALDOC, ALKBH1, ALLC, AMACR, AMBP, AMBRA1, AMDHD1, AMDHD2, AMFR, AMPD3, AMT, AMY2A, ANAPC1, ANAPC10,
ANAPC11, ANAPC2, ANAPC4, ANAPC5, ANAPC7, ANGPTL3, ANXA7, APC, APEX1, APEX2, APLF, APOA2, APOA5, APOB, APOBEC1, APOBEC2, APOBEC3C, APOBEC3F, APOBEC3G, APOBEC3H, APOC2, APOC3, APOE, APTX, ARG1,
ARIH1, ARRB1, ARRB2, ARSA, ARSB, ASL, ASPA, ASPDH, ASPG, ASRGL1, ATG10, ATG12, ATG14, ATG2A, ATG2B, ATG3, ATG4A, ATG4B, ATG4C, ATG4D, ATG5, ATG7, ATG9A, ATM, ATXN3,
ATXN3L, AUH, AURKA, AURKB, AXIN1, BAD, BAG6, BAP1, BCAN, BCAT1, BCAT2, BCKDHA, BCKDHB, BCKDK, BCO2, BDH1, BDH2, BECN1, BECN2, BFAR, BGN, BHMT, BIRC2, BLM, BLVRA,
BLVRB, BMAL1, BNIP1, BNIP3, BNIP3L, BPGM, BSCL2, BTRC, BUB1B, BUB3, C9orf72, CACUL1, CAD, CAPN1, CASC3, CASP3, CAT, CBR3, CCNB1, CCNF, CCNH, CD44, CDA, CDC16, CDC20,
CDC23, CDC26, CDC27, CDC34, CDK1, CDK2, CDK5, CDK7, CDO1, CECR2, CEMIP, CES2, CHEK2, CHFR, CHI3L1, CHI3L2, CHIA, CHID1, CHIT1, CHP1, CISD2, CIT, CLEC16A, CLN3, CLN5,
CLN6, CLN8, CLOCK, CLPS, CLPSL1, CLPSL2, CNOT1, CNOT10, CNOT11, CNOT12, CNOT2, CNOT3, CNOT4, CNOT6, CNOT6L, CNOT7, CNOT8, CNOT9, CNP, COL10A1, COL11A1, COL11A2, COL12A1, COL13A1, COL14A1,
COL15A1, COL16A1, COL17A1, COL18A1, COL19A1, COL1A1, COL1A2, COL23A1, COL25A1, COL26A1, COL2A1, COL3A1, COL4A1, COL4A2, COL4A3, COL4A4, COL4A5, COL4A6, COL5A1, COL5A2, COL5A3, COL6A1, COL6A2, COL6A3, COL6A5,
COL6A6, COL7A1, COL8A1, COL8A2, COL9A1, COL9A2, COL9A3, COLQ, COMT, COPS3, CPA2, CPN1, CPQ, CPS1, CPT1A, CPT1B, CPT1C, CPT2, CRAT, CRBN, CRMP1, CROT, CRYZ, CSAD, CSDE1,
CSPG4, CSPG5, CTBS, CTH, CTIF, CTSB, CTSD, CTSH, CTSK, CTSL, CTSS, CUL1, CUL2, CUL3, CUL4A, CUL4B, CUL5, CUL7, CUL9, CYCS, CYLD, CYP1A1, CYP1A2, CYP1B1, CYP24A1,
CYP26A1, CYP26B1, CYP26C1, CYP27B1, CYP2A13, CYP2A6, CYP2A7, CYP2B6, CYP2C18, CYP2C19, CYP2C8, CYP2C9, CYP2D6, CYP2E1, CYP2F1, CYP2J2, CYP2R1, CYP2S1, CYP2U1, CYP2W1, CYP39A1, CYP3A4, CYP3A5, CYP46A1, CYP4A11,
CYP4B1, CYP4F11, CYP4F12, CYP4F2, CYP4F3, CYP7A1, DAB2IP, DAGLA, DAGLB, DAO, DAP, DBH, DBT, DCLRE1A, DCLRE1C, DCN, DCP1A, DCP1B, DCP2, DCPS, DCTPP1, DDAH1, DDAH2, DDB1, DDB2,
DDHD1, DDHD2, DDIT3, DDO, DDX6, DECR1, DEDD2, DENND3, DERA, DERL1, DERL2, DERL3, DFFA, DFFB, DHDH, DHPS, DHTKD1, DHX34, DICER1, DIO3, DIS3, DIS3L, DIS3L2, DLD, DLST,
DMGDH, DNA2, DNAJB9, DNAJC10, DNASE1, DNASE1L1, DNASE1L2, DNASE1L3, DNASE2, DNASE2B, DNPH1, DPEP1, DPYD, DPYS, DPYSL2, DPYSL3, DPYSL4, DPYSL5, DRAM1, DROSHA, DTD1, DTD2, DTL, DUOX1, DUOX2,
DUT, DXO, ECE1, ECH1, ECHS1, ECI1, ECPAS, ECRG4, EDC3, EDC4, EDEM1, EDEM3, EHHADH, EI24, EIF3E, EIF4A1, EIF4A2, EIF4A3, EIF4B, EIF4E, EIF4G1, ELANE, ELAPOR1, ELOC, ENC1,
ENDOG, ENDOV, ENO1, ENO2, ENO3, ENOSF1, ENPEP, ENPP1, ENPP2, ENPP3, ENPP4, ENPP6, ENPP7, ENTPD1, ENTPD2, ENTPD3, ENTPD4, EPG5, EPHX1, EPHX2, EPX, ERCC1, ERCC2, ERCC3, ERCC4,
ERCC5, ERCC8, ERI1, ERLIN1, ERLIN2, ERN1, ERN2, ESD, ETF1, ETFDH, ETHE1, EVA1A, EXO1, EXO5, EXOG, EXOSC1, EXOSC10, EXOSC2, EXOSC3, EXOSC4, EXOSC5, EXOSC6, EXOSC7, EXOSC8, EXOSC9,
FAAH, FABP4, FAF1, FAH, FAN1, FBH1, FBXL12, FBXL15, FBXL19, FBXL2, FBXL3, FBXL4, FBXL5, FBXL7, FBXO11, FBXO2, FBXO21, FBXO22, FBXO31, FBXO4, FBXO45, FBXO5, FBXO6, FBXO7, FBXO8,
FBXO9, FBXW11, FBXW4, FBXW5, FBXW7, FBXW9, FEN1, FGF2, FGF23, FIS1, FMO4, FMOD, FNBP1L, FOXL2, FOXO1, FOXRED2, FTCD, FUCA1, FUCA2, FUNDC1, FUNDC2, FURIN, FUT1, FUT2, FUT4,
FUT5, FUT6, FUT7, FUT8, FUT9, FZR1, G6PC1, G6PD, GAA, GABARAP, GABARAPL1, GABARAPL2, GAD1, GAD2, GALC, GALE, GALK1, GALNS, GALT, GAPDH, GAPDHS, GBA1, GBA2, GBA3, GCAT,
GCDH, GCK, GCSH, GDA, GEN1, GGACT, GGT1, GK, GK2, GK5, GLA, GLB1, GLDC, GLS, GLUD1, GLUD2, GLUL, GLYR1, GM2A, GNPDA1, GNS, GOT1, GOT2, GPC1, GPC2,
GPC3, GPC4, GPC5, GPC6, GPD1, GPD1L, GPD2, GPI, GPRASP1, GPT, GPT2, GPX1, GPX3, GPX4, GSK3A, GSPT1, GSPT2, GSTM1, GSTM2, GSTM3, GSTM4, GSTO1, GSTZ1, GTF2H1, GTF2H3,
GTF2H4, GUSB, GYG1, GYG2, H1-0, H6PD, HAAO, HACL1, HADH, HADHA, HADHB, HAL, HAO1, HAP1, HBB, HDAC6, HDC, HECTD3, HERPUD1, HEXA, HEXB, HGD, HGSNAT, HIBADH, HIBCH,
HINT1, HK1, HK2, HK3, HKDC1, HMGA2, HMGB1, HMGB2, HMGCL, HMMR, HMOX1, HMOX2, HNRNPD, HOGA1, HPD, HPRT1, HPSE, HPSE2, HSD17B10, HSD17B11, HSD17B14, HSD17B4, HSD17B6, HSP90B1, HSPA5,
HSPG2, HTRA2, HYAL1, HYAL2, HYAL3, HYAL4, IAH1, IDE, IDNK, IDO1, IDO2, IDS, IDUA, IFI16, ILRUN, IMPA1, IMPA2, INPP5E, INPP5F, INPP5K, IRGM, IRS1, ISG15, ISG20, ITCH,
ITGB4, ITPA, IVD, JKAMP, KAT5, KCTD10, KCTD13, KEAP1, KERA, KHK, KHSRP, KIF14, KIF16B, KLHL20, KLHL42, KLK4, KLK6, KMO, KPNA1, KPNB1, KYAT1, KYAT3, KYNU, LAMP1, LDHA,
LDLR, LEP, LGMN, LIG1, LIN28A, LIN28B, LIPA, LIPC, LIPE, LIPF, LIPG, LIPH, LIPI, LIPJ, LIPK, LIPM, LIPN, LIX1L, LNPEP, LONP1, LPIN1, LPIN2, LPIN3, LPL, LPO,
LRCOL1, LRP5, LRRK2, LRSAM1, LRTOMT, LSM1, LSM2, LSM3, LSM4, LSM5, LSM6, LSM7, LTA4H, LUM, LYG1, LYG2, LYPLA1, LYPLAL1, LYVE1, MAD2L1, MAGEC2, MAGOH, MAN1B1, MANBA, MAOA,
MAOB, MAP1LC3A, MAP1LC3B, MAP1LC3B2, MAP1LC3C, MAP1S, MAPDA, MARK2, MBD4, MCCC1, MCCC2, MCEE, MEIOB, MFN2, MGAM, MGAT1, MGLL, MGME1, MIOX, MLH1, MLYCD, MMAA, MMP1, MMP10, MMP11,
MMP12, MMP13, MMP14, MMP15, MMP16, MMP19, MMP2, MMP20, MMP26, MMP27, MMP3, MMP7, MMP8, MMP9, MMUT, MNAT1, MPG, MPO, MPST, MRC2, MRE11, MT3, MTA1, MTAP, MTMR2,
MTMR7, MTOR, MTPAP, MTRR, MUS81, MUTYH, MVB12A, MVB12B, NAALAD2, NAGA, NAGK, NAGLU, NANOS2, NAPEPLD, NBAS, NBR1, NCAN, NCBP1, NCBP2, NCEH1, NDFIP1, NEDD4, NEDD4L, NEDD8, NEIL1,
NEIL2, NEIL3, NEK2, NEU1, NEU2, NEU3, NEU4, NFE2L2, NGLY1, NHLRC1, NME1, NOCT, NOS1, NOS2, NOS3, NPC1, NPL, NPLOC4, NR1D1, NR1I2, NSFL1C, NT5C, NT5C1A, NT5C2, NT5C3A,
NT5E, NT5M, NTHL1, NUB1, NUDT1, NUDT12, NUDT15, NUDT16, NUDT18, NUDT3, NUDT5, NUDT7, NUDT9, OAS2, OC90, OGA, OGDH, OGDHL, OGG1, OGN, OMD, OPTN, OS9, OTC, OVGP1,
OXCT1, OXCT2, P2RX7, PABPC1, PABPC4, PAFAH1B1, PAFAH1B2, PAFAH1B3, PAFAH2, PAH, PAIP1, PAN2, PAN3, PAOX, PARK7, PARN, PATL1, PCBD1, PCBP2, PCCA, PCCB, PCNP, PCSK9, PCYOX1, PCYOX1L,
PDE10A, PDE11A, PDE1A, PDE1B, PDE2A, PDE3A, PDE3B, PDE4A, PDE4B, PDE4C, PDE4D, PDE5A, PDE7A, PDE7B, PDE8A, PDE8B, PDHA1, PDHA2, PDXP, PELO, PEPD, PEX13, PEX2, PEX7, PFKFB1,
PFKFB2, PFKFB3, PFKFB4, PFKL, PFKM, PFKP, PGAM1, PGAM2, PGAM4, PGD, PGK1, PGK2, PGLS, PGLYRP1, PGLYRP2, PGLYRP3, PGLYRP4, PGM1, PGM2, PGM2L1, PGM5, PHKA1, PHKA2, PHKB, PHKG1,
PHKG2, PHYH, PIK3C3, PIK3CB, PIK3R4, PINK1, PIPOX, PJA1, PKLR, PKM, PLA1A, PLA2G10, PLA2G12A, PLA2G12B, PLA2G15, PLA2G1B, PLA2G2A, PLA2G2D, PLA2G2E, PLA2G2F, PLA2G3, PLA2G4A, PLA2G4C, PLA2G4D, PLA2G4E,
PLA2G4F, PLA2G5, PLA2G6, PLA2G7, PLAAT2, PLAAT3, PLAAT4, PLB1, PLBD1, PLBD2, PLCB1, PLCB2, PLCB3, PLCB4, PLCD1, PLCD3, PLCD4, PLCE1, PLCG1, PLCG2, PLCH1, PLCH2, PLCXD2, PLCXD3, PLCZ1,
PLD1, PLD2, PLD3, PLD4, PLD6, PLIN1, PLK1, PMAIP1, PML, PNKP, PNLIP, PNLIPRP2, PNLIPRP3, PNP, PNPLA1, PNPLA2, PNPLA3, PNPLA4, PNPLA5, PNPLA6, PNPLA8, PNPT1, PNRC2, POFUT3, POLD1,
POLR2D, POLR2G, PON1, PON2, PON3, POP1, POR, PPARD, PPAT, PPP1CA, PPP1CB, PPP1CC, PPP1R8, PPP2CA, PPP2CB, PPP2R1A, PPP2R2A, PPP2R5C, PPP2R5D, PPT1, PRDX1, PRDX2, PRDX3, PRDX6, PRELP,
PRIMA1, PRKAA1, PRKAA2, PRKACA, PRKACB, PRKACG, PRKN, PROCA1, PRODH, PRODH2, PRPF19, PRSS16, PRSS2, PRTFDC1, PRTN3, PSMA1, PSMA2, PSMA3, PSMA4, PSMA5, PSMA6, PSMA7, PSMA8, PSMB1, PSMB10,
PSMB11, PSMB2, PSMB3, PSMB4, PSMB5, PSMB6, PSMB7, PSMB8, PSMB9, PSMC1, PSMC2, PSMC3, PSMC4, PSMC5, PSMC6, PSMD1, PSMD10, PSMD11, PSMD12, PSMD13, PSMD14, PSMD2, PSMD3, PSMD4, PSMD5,
PSMD6, PSMD7, PSMD8, PSMD9, PSME1, PSME2, PSME3, PSME4, PSMF1, PTEN, PTER, PTPMT1, PTPN22, PTPN23, PTTG1, PXDN, PXDNL, PYGB, PYGL, PYGM, PYM1, QDPR, QPRT, RAB12, RAB1A,
RAB1B, RAB24, RAB33B, RAB7A, RAD1, RAD23A, RAD23B, RAD50, RAD51C, RAD52, RAD9A, RBBP8, RBCK1, RBKS, RBM8A, RBX1, RC3H1, RENBP, RFFL, RGS19, RHBDD1, RIPK1, RLIM, RNASE2, RNASE3,
RNASE6, RNASEH1, RNASEH2A, RNASEH2B, RNASEH2C, RNASET2, RNF103, RNF111, RNF115, RNF121, RNF126, RNF168, RNF175, RNF185, RNF187, RNF20, RNF216, RNF34, RNF4, RNF40, RNF41, RNF43, RNF5, RNF6, RNF8,
RNH1, RNPS1, RPA1, RPA2, RPA3, RPE, RPEL1, RPIA, RPL10, RPL10A, RPL11, RPL12, RPL13, RPL13A, RPL14, RPL15, RPL18, RPL18A, RPL19, RPL21, RPL22, RPL23, RPL23A, RPL24, RPL26,
RPL26L1, RPL27, RPL27A, RPL28, RPL29, RPL3, RPL30, RPL31, RPL32, RPL34, RPL35, RPL35A, RPL36, RPL36A, RPL37, RPL37A, RPL38, RPL39, RPL3L, RPL4, RPL41, RPL5, RPL6, RPL7, RPL7A,
RPL8, RPL9, RPLP0, RPLP1, RPLP2, RPS10, RPS11, RPS12, RPS13, RPS14, RPS15, RPS15A, RPS16, RPS17, RPS18, RPS19, RPS2, RPS20, RPS21, RPS23, RPS24, RPS25, RPS27, RPS27A, RPS28,
RPS29, RPS3, RPS3A, RPS4X, RPS4Y1, RPS5, RPS6, RPS7, RPS8, RPS9, RPSA, RUBCN, S100A8, S100A9, SAMHD1, SAT1, SAT2, SCARB1, SCARF1, SCP2, SDC1, SDC2, SDC3, SDC4, SDF2L1,
SDS, SDSL, SEC61B, SEL1L, SELENOS, SESN2, SETMAR, SGPL1, SGSH, SHMT1, SIAH1, SIAH2, SIAH3, SIRT1, SIRT2, SKP1, SKP2, SLC25A10, SLC25A17, SLC25A21, SLC27A2, SLC27A4, SLC6A3, SLC9A1, SLX4,
SMARCAD1, SMG1, SMG5, SMG6, SMG7, SMG8, SMG9, SMOX, SMPD1, SMPD3, SMPD4, SMPDL3A, SMPDL3B, SMUG1, SMURF1, SMURF2, SNX17, SNX25, SOCS6, SORD, SPACA3, SPATA18, SPHK1, SPO11, SPOP,
SPOPL, SQOR, SQSTM1, SRD5A2, SRD5A3, SRPX, STAB2, STK11, STS, STT3B, STUB1, SULT2A1, SUOX, SUPT20H, SUPV3L1, SYNJ1, SYVN1, TALDO1, TAT, TATDN1, TATDN2, TATDN3, TBC1D17, TBC1D25, TBC1D5,
TBL1X, TBL1XR1, TDG, TDO2, TECPR1, TECPR2, TENT2, TENT4B, TET2, TFEB, TGFB1, TGFB1I1, THNSL2, THRAP3, TKT, TKTL1, TM9SF1, TMEM150A, TMEM208, TMEM59, TMEM67, TMEM74, TNFAIP1, TOLLIP, TOM1L1,
TOPORS, TOR1A, TPI1, TPO, TPP1, TRAF2, TRAPPC8, TREH, TRERF1, TREX1, TREX2, TRIM13, TRIM24, TRIM38, TRIM63, TRIM9, TRPC4AP, TSG101, TST, TTC3, TUT1, TUT4, TUT7, TYMP, UBA1,
UBA52, UBA6, UBA7, UBAP1, UBB, UBC, UBD, UBE2A, UBE2B, UBE2C, UBE2D1, UBE2D2, UBE2D3, UBE2E1, UBE2G1, UBE2G2, UBE2H, UBE2I, UBE2J1, UBE2J2, UBE2K, UBE2L3, UBE2L6, UBE2N, UBE2R2,
UBE2S, UBE2U, UBE2V2, UBE2W, UBE3A, UBE4A, UBE4B, UBR1, UBR2, UBR3, UBR5, UBXN1, UBXN11, UBXN2A, UBXN2B, UBXN8, UCHL1, UCHL3, UCHL5, UFD1, UGT1A1, UGT1A4, UGT2B4, UHRF2, ULK3,
UNG, UPB1, UPF1, UPF2, UPF3A, UPF3B, UPP1, UPP2, URAD, UROC1, USE1, USP1, USP10, USP11, USP12, USP13, USP14, USP15, USP16, USP17L1, USP17L10, USP17L11, USP17L12, USP17L13, USP17L17,
USP17L18, USP17L19, USP17L2, USP17L20, USP17L21, USP17L22, USP17L3, USP17L4, USP17L5, USP17L7, USP17L8, USP18, USP19, USP2, USP20, USP21, USP22, USP24, USP25, USP26, USP27X, USP28, USP29, USP3, USP30,
USP31, USP32, USP33, USP34, USP35, USP36, USP37, USP38, USP39, USP4, USP40, USP42, USP43, USP44, USP45, USP46, USP47, USP48, USP49, USP5, USP50, USP51, USP53, USP54, USP6,
USP7, USP8, USP9X, USP9Y, UVRAG, VCAN, VCP, VMP1, VPS28, VPS37A, VPS4A, VPS4B, VPS51, WDFY3, WDR45, WDR45B, WFS1, WIPI1, WIPI2, WNT1, WWP1, WWP2, WWTR1, XBP1, XDH,
XPA, XPC, XPNPEP1, XRCC3, XRN1, XRN2, XYLB, YOD1, YWHAH, ZFP36, ZFP36L1, ZFP36L2, ZHX2, ZKSCAN3, ZMPSTE24, ZNRF1, ZNRF3, ZPR1, ZRANB3, ZSWIM9
